Transcription factor: RBM22 (RNA binding motif protein 22)
Species: Homo sapiens
Database: TFLink, small- and large-scale evidence

Targets (3401):
SGMS1, TASP1, MED15, ANKRD37, TXLNA, CSNK1G2, NCOA5, CCP110, KAT2B, PEX3, SYNRG, ZNF609, CALM2, EEF1AKMT4-ECE2, RPL39L, EEFSEC, FANCA, TENT5B, PLXNA1, AAR2, TUBB4B, CHEK1, ANKHD1, PAPOLA, DNAJC24,
ACTN4, CBX3, SPATA4, RING1, RNF25, KDM3B, CCNY, HPS1, HEXIM1, ZBTB44, PIAS1, HELLS, PARP1, PDHA1, ATP9B, SNRPD1, SDC4, CLTA, BANP, NPC1, KCNMB4, CHMP4B, NDUFB5, HNRNPH1, POMT2,
RGS5, CPSF1, FBXL5, CCDC13, PPP1R37, CHMP4A, ZNF398, GATA2, DMWD, HAMP, RNF32, RUFY2, SACK1H, CHAC1, PARD6B, MYSM1, PPIH, JMJD1C, ECT2, ABCF1, R3HDM2, LILRB3, JPT1, TMX1, ZBBX,
KPNB1, PDS5A, NFYA, MARK3, CEP95, SNRNP27, MRPS25, USP2, RHBDL1, PHF8, SSH3, ALKBH2, SECISBP2, H2BC5, HMGCL, ARHGAP33, FNDC3B, CNOT4, TFAM, C1RL, ZFAND1, SEMA6B, CYRIB, PAFAH2, COA3,
EXOSC8, DHX30, MAP3K14, FAM43A, KLC4, DNM1L, PLOD1, HIGD2B, THRAP3, RBM4B, RPL10, USP32, FMC1, ITGAE, PTGES3L, INTS2, MRPL37, POLR1C, FASTKD4, CPSF2, COMMD1, TMEM234, APTX, TMEM9, ACSS2,
CCND3, ADAT1, TGIF1, TNRC18, FBRSL1, RSPH14, CELF3, RNF6, DDX3X, ZCCHC7, LATS1, FAM13C, CCNDBP1, FBXO8, ZNF487, KIAA0825, GTF2F1, GGT7, MYL12A, SORD, MAP1LC3B, MAZ, DNAJC25-GNG10, RHBDF1, CDC6,
TMEM91, ARHGDIA, LEPROT, MIB1, DDX55, FAT1, FKBP8, CCT2, BCLAF1, ZBTB22, RAB4A, BTBD6, LRRC27, CASKIN2, ADO, SMARCA4, MORC3, SGTB, CFAP74, LRTOMT, MPZL3, PLAG1, GDF9, UGGT1, BUD13,
MORN2, AP3B1, TOX4, ZSWIM8, AGO1, REEP4, ZNF346, BCL7B, LDB1, DCP1A, PHF1, DYNLL1, ZNF721, HMGB1, SP140L, CLSTN1, ARSG, NAT14, FBXO36, NECAB3, RHOC, DNAH7, RNASE11, ATAD3A, TAF4,
PRRC2C, MCM4, SYT5, PSMA3, POM121C, CYREN, CERS2, RPS3, FBXL13, TMEM263, H2AZ1, ZNF236, CD68, DERPC, INTS8, AP3D1, GBF1, SEPTIN2, BAZ1B, GSTO2, GEMIN8, GPC3, TOR1AIP1, OSBPL9, COPS7B,
SNX19, PROSER1, RIPOR1, PCID2, IQCE, VDAC2, TAF8, POMP, CDC42SE2, CLPP, IL4I1, UNKL, PIP4K2B, ELMOD2, PRAME, SOD2, STC2, MBD6, ADNP, TMEM62, BRF2, MAST3, RAD23A, SPATA7, ICE2,
DNAJC1, LYRM4, ANXA2, HYOU1, JSRP1, ZMYM3, ETFRF1, SMARCAD1, DHX9, KHSRP, ZNF770, ENTPD5, NET1, LAPTM4A, RNF220, CNOT1, RNF170, SMAD2, NMT1, MXD4, RNF207, ZBTB35, TSGA10, LIME1, SOX15,
NPB, HSDL1, TLN1, DUS1L, WHRN, B3GALNT2, MRPL44, BFAR, SUPT3H, EID3, ANKRD42, PFDN2, CXADR, SEMA4C, NFKBIA, MATR3, SYBU, NR4A2, RUNDC3A, SMPD4, CHCHD5, MIS12, EXOSC6, RSPH1, MYG1,
ATRX, EPHX3, BRD4, MAP3K13, ZNF516, PPP2CB, TBC1D14, UBN2, CPLANE2, TTYH3, RABGGTA, COQ7, UBE4B, MRPS24, FAM227B, EIF3I, CTSZ, WDR74, PPARA, ASF1B, MAP3K6, WDR4, ABHD17A, GBX1, EML2,
CNOT10, ARID4B, ZNF20, DERL2, CENPA, RPL17, TRA2A, U2AF2, SURF4, NOL11, RINT1, CERS5, EHMT1, ELL2, EIF4A2, MTBP, DAP3, KCTD3, SNX15, CLCN6, DENND4B, NIPSNAP2, YY1AP1, SH3BP2, MALSU1,
ACADM, RHOBTB1, BTG2, DPH6, TRABD, SLC2A9, C8orf82, KLHDC3, SLIRP-OT1, UNC119, TRMT2A, AKIRIN1, GLUL, RABL2A, OLFM2, C1orf56, MKRN2, EGLN2, KLF2, HLA-DMA, DYNC2H1, TRIM28, BLOC1S6, TAB2, TRIM41,
TMEM67, MAP4K4, SYVN1, PSMB9, NSUN2, PPM1E, OSBPL5, FAM174C, KHK, ROM1, GTF3C1, SRBD1, BPTF, MIDN, DIABLO, PGP, GGA2, NAA40, TKT, RAPGEF2, PAXBP1, GTF2H4, MRPS5, VDAC3, POU2F2,
OAZ1, E2F4, AAK1, B9D2, ZNF581, PPEF1, KDSR, CAPZA1, ACOX3, MAPK8IP3, ADAT2, HNRNPD, CAPN1, FAM13A, WBP2, FAM120B, GOLGA3, NEU3, E4F1, FGFR1OP2, WASL, CFAP144, HNRNPL, NFYC, SERTAD3,
SYAP1, MTMR7, SAMD4B, GLB1L, SERPINA7, DNAJC25, XRCC4, PDE8A, UBA52, RECQL5, NEK8, TATDN1, DHX34, ADPGK, ARSK, ZZZ3, GOLGB1, TRAF4, COPB1, OARD1, RNF114, XRRA1, GTF2A1, ACTB, POFUT2,
HSPA1B, VPS11, DICER1, THNSL1, AHNAK, ARID2, DUSP5, DTD2, EMC3, GSK3A, PANX2, PLXNB2, MAU2, MEF2B, BTBD2, EP300, FAM53C, ING3, IFT54, SLFNL1, RUSF1, IMPDH2, TMEM129, SPCS2, XXYLT1,
DAGLB, PPP2R1A, HSP90B1, FZR1, CEP350, PSMC6, DDX6, PLEC, PAXIP1, MYNN, TARDBP, EIF4B, HMGN4, NDUFS1, C5orf34, MUL1, QTRT1, ST8SIA6, FIP1L1, AK6, EIF3E, GEMIN7, NECAP2, SF3A3, MTF2,
ARL6IP1, CAMSAP1, NABP1, ARAF, IFT122, UBE2O, GRB10, LRRC37A3, MEF2A, ASTE1, SEMA3G, ARHGEF11, DCAF17, DYNLRB2, TOR2A, TRMT112, ALOXE3, HACD1, RANBP1, MGST3, UQCRH, UBR3, NOP58, SLC2A4RG, RPL18A,
MOB4, ENPP3, VPS26B, UBE2Z, AKT2, DEDD, FANCE, ATXN1L, ATP13A4, RCC2, ATF7IP2, SAAL1, NCOA4, CNN2, HMG20B, DOHH, PLPP5, ANKRD13D, CRYZ, GDE1, SEPSECS, SLC44A1, UBE2I, NDUFA5, RARA,
ERBB2, DNPH1, KATNA1, MTIF2, PDE4DIP, SPAG4, SGK2, ANKRD11, CABLES2, PAN3, ZC3H3, DCTN2, NXF1, P4HB, DDX17, PIN1, NSDHL, CERK, KPNA1, TRIB3, BBS1, TCTN2, NOS3, TRMT44, CDK5RAP3,
PLEKHG4, TUBA1B, EPS15, RO60, SIKE1, PYCR2, NAA35, GAB2, PLCG1, HSD11B1L, CARNMT1, ARHGEF12, ANKRD13B, SFT2D1, TOR1A, LRRC23, TTPAL, FREM1, TTC23L, STK32C, WDR31, AMN1, CLTCL1, WNK1, METTL5,
FOXP1, DDX50, RPS7, DCAF16, PRRC1, STMN3, IMP4, MPST, KDM1A, ZFP91-CNTF, CDC16, MAPK8, RPS10, TRIM15, RPLP0, NRAS, XTBD1, GPR108, USP45, WFDC3, MOV10, RPL12, BABAM2, RPL5, KANSL3,
METTL23, RAD23B, TMEM167A, WDR93, AZIN1, RNF187, FCER1G, SYP, ORC2, TIMM22, BRD2, AHSA2P, ACSS1, AKAP10, DAZAP1, ATP5F1B, SLC7A6, COPS6, RAD9A, AMD1, DPP9, KDM2A, DHRS2, TUBGCP6, MEIS2,
UNC13D, SLC38A6, FKBP10, AMPD3, XRN1, DTWD2, DRC4, NHLRC3, SAV1, NUP153, DGCR8, FSTL3, FLNA, PAIP2, ATRIP, RAB26, RBM6, FASN, GGA3, PPIA, AHCTF1, RSAD1, RPS5, CCDC63, P2RX6,
IQANK1, COMMD5, TXNRD1, KMT2C, TNIK, ICMT, CCAR2, TACC3, RXYLT1, IQSEC1, UCP2, ARIH1, VWA7, ESYT2, KRABD5, CIMIP2C, PIGO, RCOR1, SPDYC, ZNF821, H2AC11, ENTREP3, GOSR2, SPIN4, C20orf204,
TCTN3, ATXN2, PHOSPHO2, ATP6V0B, MNT, MARVELD2, B9D1, PIGX, SNX5, SERP1, CUL5, DAGLA, VPS4A, ELK1, TTC23, LSM5, TMEM214, HINFP, CCNA2, CIZ1, ZNF785, CFAP36, ID2, NR3C1, ZNF211,
RBM4, CCT8, SRPK1, NSMF, AP1M1, MLLT1, PSMG3, CADM1, DDX1, MECR, SLC30A6, STK40, KLHL42, DDX11, ILF2, PEX11G, CDAN1, CRELD1, DDX39A, NOP2, ARL13B, CBX2, FARP1, TMEM186, C16orf46,
ERCC1, NDUFV3, MED8, REPS1, RPS21, ENTPD7, G6PD, FILIP1L, B4GAT1, ZNF26, MIPEP, INTU, PGGT1B, CALCOCO2, SRSF6, GSTCD, MAP1A, POLI, TNRC6A, ELL, SLC3A2, PIP5KL1, APH1B, ATG13, TRIM59,
ZNF598, KIAA0319, SACM1L, SETD6, PRRC2B, TGFBR3, NAMPT, MPPE1, TRMT11, RNF169, CYCS, MACF1, CDK16, NASP, ZNF407, FMNL3, CCDC107, ICAM1, B4GALT2, H2BC26, COQ9, FRA10AC1, ZNF517, CPSF6, GLG1,
ADSL, ATP1B3, MAPRE3, MRPS28, PTPN1, ITPRID2, USP7, SLC10A5, FN3K, RANBP9, MFAP4, ZFP69B, FBXO11, DONSON, NCBP2AS2, CDC25C, NACAD, GLOD4, EIF1AD, PAWR, SLC43A3, RLIG1, CLDND1, NFIA, OVCA2,
DELE1, XRN2, TDRKH, MYO18A, HIPK1, HUWE1, LRCH3, FNDC3A, HPF1, PPP5D1P, MDM2, VEZF1, PYGL, ZNF529, MZF1, CENPK, NACA, SF3B3, MNS1, ARHGAP45, BRD3OS, MORN4, KDM4A, UBXN6, PPAN,
PDCD2, ANKLE2, DNAH1, USP10, NHSL3, PTBP1, AP3S2, IQCN, RIIAD1, COG1, STXBP2, DR1, WDR1, BOD1L1, YJU2B, RUVBL2, UCK2, LRRC58, GPN1, THAP3, ADPRS, RBM33, BEND3, TYW3, LSM7,
DNAJC7, MED16, MEX3C, CMTR2, USP22, BUB3, GNAS, PHKA1, NEK11, RPL17-C18orf32, ABCC1, CEP295, UBB, DEAF1, WDR25, METAP2, PPP4C, HAS3, TPT1, CHD4, LSM11, SLC29A1, SLC20A2, DDX39B, DNAJB1,
MAT2B, ARL15, CEP112, PHACTR2, CHPF2, MANBA, MAN2A2, KLHDC8B, PRPF6, PYURF, JUP, C9, NR1H3, GPX2, SLC19A1, TRAPPC2L, PTH2R, ING1, MYADM, HERC3, BCL7C, ZNF510, CCDC34, LPXN, ZNF706,
ANTXR2, PSMD5, ZC3H4, NAP1L1, C1orf159, TERF2IP, C11orf24, KEAP1, TMPRSS9, PC, RETREG2, CCT4, ZNF518A, ZNF181, EIF2B2, CDK2AP2, FAM131A, PLXDC1, PLEKHM3, BBIP1, DNM2, PEX6, NADK2, ZNF446, TNK1,
POLD3, LRRC4, CNOT2, CCDC144NL, TACO1, CFAP58, MORN1, GALE, CALR, PPP6R2, SLC16A6, ZNF839, CAMKK2, NUDC, RAB11A, PRR5-ARHGAP8, U2SURP, FBXO48, PMM2, MAP4, BBLN, ESCO1, SEL1L, ATXN2L, WDR73,
POM121, APPL2, FAM133B, IFT57, CDK13, CNPPD1, ZNF396, CCT5, LYRM9, KYNU, ELOA, FHL2, MSMP, SDF4, SRRT, VCL, ZNF207, ERMARD, TMEM198, GSE1, SCRIB, DENND2B, MIX23, TGIF2, LIPT1,
PPP1CC, BBS9, NPHP1, RAB2B, CNTRL, YBEY, SS18, C2CD3, SPACA9, YTHDC2, GOLGA6L9, CP, MPC1, MTX1, ZNF668, STRIP1, NR2C2, C6orf136, SCFD1, SRRM2, MAIP1, C9orf43, FBXL14, PER1, SPN,
ETHE1, CYP51A1, WDR35, TSEN54, NT5DC2, DTWD1, MRM3, CCNL2, PALS1, TOP2B, B4GALT4, SYNCRIP, SWI5, ECHDC2, C19orf25, DRC10, SF1, PABPC1L, PSMD14, PI4KA, INTS6, RNF34, IGHMBP2, SART1, SLC33A2,
NUBPL, MAP3K8, ZNF501, C2orf81, RCN3, ACOT7, EBNA1BP2, NCOA1, CFAP90, PNRC1, SRGAP3, ARF1, PRKD2, PRKAR1A, MAPKAPK5, CEP41, TBC1D32, SGK3, KCTD14, CPT1B, YIF1A, TCF3, CRPPA, RMDN1, TFR2,
VTI1B, MAFF, STARD7, PTPRA, PSMB3, MICAL3, RTRAF, GSTO1, FBXW8, ORMDL3, DNLZ, TAL1, DLG4, RCCD1, ACTN1, EML3, TIFA, PRR12, RNF44, CHSY1, DPY19L1, TBCK, DNAAF1, CREBL2, MKKS,
RAB18, DLL4, SIAH1, NUP214, SEH1L, POLR1G, ABT1, ATG101, PROSER3, PES1, INPP5K, ZNF771, ADAP2, ZNF497, ZNF101, FBXW7, TRIM37, GCN1, MPHOSPH9, WDR43, LUC7L3, CUL9, CEP170, ITSN1, EIF4ENIF1,
RFX3, KRABD2, DNAI7, GTF2I, LAMB1, THUMPD3, TMEM53, TLCD1, DNAAF8, MTRR, BRAT1, LEKR1, LRP3, PRR7, DNAL4, PTGR3, TOMM22, JMJD8, THOP1, RPL23A, RTN4, POGK, SERF2, NQO2, KIF3B,
EEF1AKMT4, GTPBP6, DDX19A, MYH9, CAPRIN1, WDR83, NENF, MTF1, TIGD7, C20orf96, ZDHHC7, GIGYF2, MMS19, RPL36AL, TBC1D19, AURKB, DLEU1, GAMT, MLXIPL, C17orf75, MRPL4, KMT2E, DIS3L, NCAPH2, RBM42,
LIN54, MYBBP1A, JOSD1, CELF5, ZNF432, RAB2A, XYLT2, MINDY4, EFCAB12, USP42, CDK17, PEF1, CFAP20, GPHN, PLPPR3, LMF2, PICK1, SUCO, ELF4, MRPS18B, CALR3, RBM17, BRWD3, IPO9, RPS14,
ARIH2, PIGT, TAFA2, ZFP91, POLR3E, TERF2, ADGRE5, ISYNA1, SCG5, JUNB, CAMSAP3, TZMP1, UBAP2, TUT7, POLG, ROGDI, MRPS15, PSMG1, KAT6B, SYNJ2, MICAL2, REXO2, KIFC1, MRPL13, ITGB1BP2,
TCAF1, SNU13, PLD1, SDHC, PPRC1, TMF1, AGPAT3, EEF1A1, STPG1, CRYZL1, ABCB9, DAB2, NCAPG2, TRIM24, BRICD5, KIF18A, SRSF3, EIF4EBP3, FAM168B, VCP, TUBB, SPATA33, AP1G1, RPF2, FGFR4,
TEFM, GINS3, CDK1, PRNP, BMI1, ARHGEF10L, PPIB, NOXA1, NME2, ZDHHC11, ARHGAP17, NME7, RIOK2, POLD1, CTDSP1, PPP2R2A, FANCD2, ABL1, TIRAP, MRPL39, TTYH1, AMIGO2, DNTTIP2, COX18, GPR107,
NOL4L, SLC4A1AP, KIF1B, SNRPD2, RAD17, RNF4, VPS51, WDR54, BANF1, DPCD, GPANK1, RGS9, MITD1, AKNA, CAPZB, EGFL7, FABP3, ZNF324B, CYC1, CDH24, SMARCD2, SGSM3, TTC19, DRC8, MXD1,
ARPC4-TTLL3, PKMYT1, NLGN3, ZC3H10, RPS27L, PSMC5, TAOK1, TRAK1, OIP5, MC1R, TOM1L2, POMT1, NCSTN, PIDD1, NECTIN2, SBDS, PDXK, ZC3H14, NFKBIZ, ZEB1, RPL27, NFE2L1, PPIL4, ATMIN, TMEM268,
ZNF689, IMMP2L, SMIM14, SULF2, GRWD1, XPO1, MARK4, PLEKHG3, GSR, TIGD5, PCNX4, KATNBL1, CLASRP, IL11RA, H3-3A, TMED1, ING2, EIF2D, KCNIP2, CENPV, JMJD4, ANO8, CRKL, SRD5A1, MRPS31,
DHX32, SLC35D2, PTPN11, ANKRD40, EFCAB7, HSPA14, PSMG2, SAP30BP, TNFRSF10B, RPS9, FKBPL, INTS5, SH2D6, CORO1C, CYTH2, FURIN, NFATC3, WRAP53, TUBGCP5, GNL3L, ZNF143, WDR24, MRPL9, PPP2R5A, CTU1,
ABHD5, POMZP3, PPP4R2, CHD9, MPRIP, PAK1, C19orf12, VCPKMT, RFX1, RFX2, RASSF5, MAD1L1, PWWP3A, HMCES, TOR1B, DDX24, DECR2, PSRC1, CTNNA1, RP2, CFL1, TRIO, RNF10, NAP1L4, TMBIM6,
PICALM, ADGRG1, A2M, GINS1, ALDOA, GOLIM4, DUSP16, BMS1, RNF38, ACAP2, TECR, ZNF714, PRDX1, PHIP, PYGO2, SPATA2, KATNB1, ZSCAN9, HERPUD1, FAM43B, CNTD1, LSM14A, WDR62, RSPH3, COMMD2,
LRRC28, ARPC5L, MARS1, ARMC6, DDX59, LUC7L2, PSMD12, SNAP47, SLC39A4, ESRP2, AP3S1, ZNF267, SPCS1, TSPYL4, HOMER1, OSBPL11, SLC18B1, TIMM8A, ADISSP, CENPW, EIF3G, PDHX, SMIM8, CLIC1, SYT6,
SFXN2, FAM53A, BBS4, SUCLG2, L3HYPDH, EFL1, WDR81, SORT1, TP53I13, TARS1, ING5, SNRPG, DNMT1, ARHGEF2, SDE2, RFXANK, LEPR, ZNF266, RBBP6, HJV, CRBN, DDX19B, EXD2, YRDC, NUMA1,
IGF2R, TPGS1, MAPK1, RALB, SLC1A5, C5AR1, SH3BGR, ARL3, MNMIP1, H2AC20, SLC31A2, SDF2L1, MRI1, RNF167, TRIP12, DNAAF4, SLC6A11, DYNC2LI1, UBIAD1, DLL1, CINP, NKX6-2, PPP2CA, TRIM13, SIK3,
NYAP1, EXO5, SLC19A2, ETV4, CFAP210, DCAF11, IFT56, DHX57, CDNF, YME1L1, IFT20, CHD1, B3GALT6, URGCP, COA7, DNAJA1, NIT1, SLC25A43, SNAPC5, SLC30A1, TRAPPC9, PRR14L, C12orf76, ZNF23, TTLL5,
TSTD3P, SERPINA1, LONP2, LTA4H, TMEM18, AKIRIN2, NDRG1, CREM, PHTF2, TBC1D16, STX16-NPEPL1, DDI2, DYRK1A, PPP4R1, SRP14, HNRNPUL1, PMM1, YAF2, SLC25A14, METTL15, CABIN1, PARP12, TMEM8B, SMARCC2, CTNNAL1,
JMJD6, CPED1, APH1A, PLXNB1, CUL4A, ABI2, RNF216, SLC25A26, MAF1, PATZ1, MIEN1, TMEM209, SRSF11, ZNF875, SMCHD1, NRN1L, STAT3, RPL32, SAFB2, TRIM25, VPS9D1, TMEM131, AGL, ALG5, LHFPL2,
GLT8D1, EIPR1, C4orf36, CEP44, ZSWIM1, AGBL3, SLC39A9, BBS5, NCAPH, LMTK2, UBE2R2, LUC7L, MIER1, DPP3, TMEM132A, COX20, PPP1R2, MRPS16, LCORL, RPS8, NEK2, NOLC1, FAM228B, FBXO34, DNAJC10,
NDUFA7, ARMH1, SZT2, LZTFL1, ABHD3, RNPEP, EEF2, STRN4, LIMS1, CTU2, RPL22L1, AARSD1, DXO, FDXR, SUPT16H, NF1, DCXR, KLHDC4, CD72, MMACHC, LAMTOR5, DDX54, DDX49, H2BC21, FANK1,
ZNF664, METTL8, CSNK1D, ST7L, SLC39A3, KATNIP, DRC2, PIGC, AARS1, SDHD, PSMF1, UQCRC1, TIMM8B, ANP32B, NR2F2, GMPPB, SERPINB9, SPTAN1, ITGB7, HSP90AB1, SLC22A23, ZNF184, RBM39, C12orf57, CCNL1,
SCAF8, DNAJC19, HDGFL3, COX7A1, SIL1, SPC24, IRF2, NPLOC4, CLK3, GCC2, PFN1, GSTZ1, EHD1, GPS2, LGALS8, FGF13, WDR83OS, PALB2, DEPDC7, CHMP1A, USP15, MCRIP2, GLCCI1, TMEM79, POLR1B,
ARFIP1, GRAMD1A, NCOA7, BLZF1, PCBP2, ZNF436, IQGAP2, LRRTM2, ZSWIM7, TNPO1, DHRS11, GALNS, ZNF846, PDAP1, C19orf73, TMA16, HIC1, CASC3, MAT2A, MRPL3, ACY1, WDR26, SVIP, FCHO1, GNA13,
MRPL36, TRIP10, TEKTIP1, VASP, PIP4K2A, TMEM106B, MYO1B, H4C1, ZNF280D, ASXL1, NFRKB, TECPR2, HSPB6, GTF3C2, RND2, ODF2, EFHC1, RFC2, XPO5, ABCB6, NFU1, ST6GAL1, CA5B, PLEKHF2, WDR6,
ATG12, LRPAP1, NUF2, TMEM120B, PGAP6, RCC1, FAM204A, FOXJ1, ASNS, RNF19B, ARMC2, QPCTL, IRF1, ATP5F1E, FAM120AOS, ZCCHC10, TBX18, ZBTB4, SPEN, PHYHIPL, MLEC, FTO, EIF1B, SPEF2, CFAP45,
GPR137, MCM2, FBXO15, CBLL1, GLUD1, ARPC4, PEX11B, DGAT2, BCOR, GATAD2A, FGFR1, STOML2, HIVEP1, SFI1, GCFC2, DYRK4, HRAS, FEN1, HM13, RPL9, CFAP57, THOC1, MTCH2, CBFA2T3, RPLP1,
TTLL13, KANK1, PGAP2, TMEM14C, MYL12B, RFLNA, AGBL5, TPRA1, UCKL1, STARD3, NDUFAF1, STXBP1, ZNF3, CHD7, CRLS1, GALC, RAB11FIP2, CD2BP2, MPV17, CNOT12, RPS12, RHBDD2, PILRB, CBX5, BPHL,
CHD2, TMEM120A, CNNM3, CKB, MRPS35, LTV1, DHPS, KIAA1586, SCAP, SKIC3, RAVER2, TMEM107, ALKBH5, GRPEL2, MGAT4A, EEF1D, UPP2, DNAAF11, LARP1, SLC35A3, ATL3, NOSIP, SLC5A2, AK1, AGTRAP,
TALDO1, COQ3, RNF141, ARL6, CCT7, ANAPC5, CIRBP, KARS1, PIGH, YAP1, HMGB2, GIPC3, USP33, MMP14, POTEE, AP2A1, STRN3, ACP2, ZNF83, VSIR, GABRE, MAML3, CDC34, ANKFY1, C3,
HSF1, SBF2, ADHFE1, KCTD5, WHR1, MSH5, TMEM41A, SDK1, KIF21A, RPL3, VIM, DNAJC21, TNFRSF1B, PNPLA8, USP30, TNIP2, VARS1, SNRPD3, B4GALNT1, NUDT1, VGLL4, ARL4A, DIDO1, MID1IP1, AMACR,
CELF1, H1-10, OTUD5, MAPK10, AMDHD2, MYH7B, FAM117A, LARP4B, KIF2C, CNPY4, EIF4G2, REXO1, RHPN1, TTLL4, VEGFA, CFAP298, KCTD15, AJUBA, TEX9, TMEM187, ARHGEF7, B3GAT3, RPL7L1, SLC2A1, HCFC1,
TIGD1, CHERP, DRC3, ADCY3, STKLD1, TREX1, STX5, METTL1, GNB1, VMA22, TTC17, BLM, ATXN7L3, RPRD2, NFKB1, TMEM259, SMAD3, UIMC1, EZH2, HDLBP, NKAIN4, YWHAE, JAG2, MRAP2, FSIP1,
CDIP1, RAB33B, BAG4, ZNF584, MDM4, FNIP1, SET, RTEL1, TFRC, ARID1B, STMP1, PCLAF, CXXC5, TSTD2, MBTD1, BDP1, GPRC5C, SPAG16, LIG3, MTHFR, GALNT10, IPO5, ZC3H12A, EWSR1, ZNF696,
ULBP1, CATSPERD, TF, MIOX, CFLAR, POLE, POLR1F, RASA1, TSEN15, TOP1, PRMT1, ATP6V1E1, RNH1, ABCC11, RIC8B, ZC3H7A, PPM1D, CFAP221, PCBD2, SAXO2, DAAM1, FBXO21, KIAA1143, XBP1, CLK2,
NUSAP1, CFAP69, ASIP, RIMOC1, TSPYL2, HEATR5A, KLHL18, MAP3K7, GAK, SELENOH, LOC102724159, RSRP1, TMEM267, HSPA6, HAT1, PARL, LPIN2, PANK2, TERB1, MBD4, TNFAIP1, ITGB3BP, MAPRE2, TBC1D13, POC1B,
PEMT, BICD2, H3C1, UFSP2, IQCK, MED26, CHCHD2, GTF3C3, SLC25A11, ZNF862, CYB5R5, CMTR1, TMED8, BOLA3, NDUFC1, NUB1, SRFBP1, VAPA, ICE1, TLE5, LSR, APLP2, C18orf32, CDC37L1, CSNK1G1,
TADA2B, ZNF587, RSPH4A, UBTF, PPP2R5C, ZP3, FIZ1, APC2, LAMTOR4, HUS1, RBM10, CFAP20DC, CHPF, TAF6, CEP43, CSNK1A1, ZC3H13, PTPN9, PURA, CAPS, NKIRAS2, EXD3, HSF2BP, RFFL, RNF123,
NRDC, RFC5, DCAF12, ZNF212, PABPC1, FLT3LG, HSDL2, MLLT10, PHACTR4, STAM2, MEPCE, HDHD2, MARCHF6, MKNK2, PPP1R13L, TRMT5, CSRNP2, NUDT2, TAF15, ZBED8, AQR, NARF, MTA1, LEMD2, BBX,
RNF14, SNX25, RER1, ATPSCKMT, ASAP2, PPM1G, POLR2C, AGAP1, SUPT7L, PIGW, MPDU1, RTTN, TMEM106A, DTX2, SNAP29, POLR2A, MAST1, AANAT, SAFB, NCAPD3, SPAG17, ENKUR, SF3B6, FBXW2, EIF3J,
TP53BP2, SSBP4, NCOR2, SPG7, CALML4, CRLF3, PPHLN1, SLC35F5, ACADVL, FXYD5, YTHDC1, STX16, CST3, TCF25, CACNB3, RRM2B, SNTB1, SAR1B, RIT1, CEP76, TAF9, GTSE1, CCDC194, RCOR3, CHMP2A,
SVBP, SCAMP5, TTC28, WARS1, PDCD6, ACAT1, SMAD4, CHTF18, PCSK1N, FOXO6, BTBD16, STAT1, PRKRIP1, DCK, NPW, PRKDC, CSNK2B, LMNB2, MFF, RPL7A, SLC35D1, INTS13, ESYT1, BAIAP2, STAP2,
POLR3D, LRSAM1, NCOR1, STK4, SPAG7, SPIDR, RPL27A, ARGLU1, PIGB, PNP, EIF4A1, SUCLA2, IQCC, TMEM184B, PGBD1, CMPK1, STT3B, LYPLA2, RUNX1, TSPOAP1, COPE, HNRNPU, SLC35A2, SSB, RBM23,
CDK5RAP1, SGTA, UAP1, PRDM10, DCLRE1C, NOL8, RIPOR3, FLOT1, ANP32E, SRPRB, GDPD2, NDUFS7, NOP53, LMNA, MBNL3, SLC1A4, NSUN4, BSCL2, DUSP3, RPL29, NBN, SYCP2, MRPL21, PPP1R21, KLHL17,
JKAMP, PSMD3, SREBF2, OTUB1, SPG21, CCDC59, IFT38, ZNF524, ANKRD54, NBAS, NCBP2, SYNGAP1, BCAP31, EML4, PHLDA1, KCNK5, PRAF2, SLC43A1, MIER2, GPAM, PSMD6, SRSF2, SIRT7, SPEF1, CDK9,
RRAGA, CENPP, HNRNPA1, EIF4E2, TMX4, AKR1B10, PKN2, EIF3F, VPS29, SEPHS1, CENPH, ITGB5, PUS7, AKAP9, GMDS, RABL6, MEA1, PSMC3, ZBTB7B, TCF12, CD70, ARHGAP4, DNAH9, PEX19, HAUS8,
MARCHF3, DYNLRB1, PPP1R9B, SPIB, MAPK15, ANKS3, TXNRD2, UTP4, EPM2A, ELK4, ZCCHC2, MVK, TRAPPC6B, ZNF451, PTOV1, CACYBP, KLHL22, PTHLH, GTPBP3, RCE1, DKC1, TSNAXIP1, SSBP2, STAU2, AKT1,
ZYX, CLCN7, DCAF8, YWHAZ, EXOC2, ATIC, RUSC1, ENGASE, GATAD1, HAUS4, PCSK4, POLRMT, NFS1, HTR5A, ADAM32, FOS, SLF1, PLOD2, AVIL, ARFGAP1, ATG10, EEF1AKMT3, NDUFB10, ASH1L, TIGD4,
NCK1, PIGL, RBKS, SHQ1, ZNF787, TTLL9, PROS1, LGR5, OSCP1, TBCD, PPWD1, EIF1, CAMKMT, RTF2, NFE2L2, SESN1, CCDC184, TMBIM4, GAN, PPCDC, GYS1, AK2, CFAP184, VPS35, DHFR2,
CANX, PDE6D, PRMT5, CCSAP, PHKB, TASOR2, P2RX2, GDI2, IER5L, IST1, PDZD8, LPIN1, FAM110A, CAV2, EXOSC3, PHF11, NUP210L, ANXA4, GEMIN6, BIRC6, KNOP1, SQLE, THUMPD2, AZIN2, AKAP8L,
TIPARP, FANCI, RNF157, ARHGEF37, ATF5, CDK12, MAFA, TLK2, METTL9, PXT1, EP400, CFAP298-TCP10L, LTBP3, SHF, SRP54, SNX13, THAP8, QKI, ERI1, CCDC77, SUMO1, NSUN3, DMAP1, FKSG49, DGKA,
RUNDC1, CCNI, CCNF, ARMC9, CYB561A3, DSE, MED23, LZTR1, C19orf53, ESRRA, REPIN1, PDE4A, HP1BP3, NFIX, ALKBH7, REV3L, RRP36, MYO6, SPHK2, APIP, UNC45A, GSTP1, NSFL1C, IRF2BP2, PRPSAP2,
CNIH3, NEK9, SUCLG1, SAMD11, RHOF, TMEM258, HNRNPF, RSL24D1, RBBP4, MTERF4, NOCT, CKAP5, ZNF148, TMED9, SH2B3, PRODH2, RBM12B, ZNF607, RIC1, TSFM, RRP1B, SUN2, SPG11, E2F6, UBR5,
FTSJ3, CFAP263, NDUFB2, SREBF1, FRS3, SOD1, MLF1, CLUH, TTC33, COX11, RAB1B, RHPN2, WDR27, RPL13A, NUCLEOLIN, GTF3C5, MANSC1, NRF1, JUND, ATP6V1B2, COMT, ERMAP, EIF2A, DYRK1B, MYCBP,
PANK4, AARS2, POLG2, TMEM123, PKIG, SLC9A1, NBPF1, CEP120, SAT1, RDH13, ZNF324, RPS13, CYB561D1, DRG2, CDKL1, STAT5B, CHTF8, RASA2, BCAR1, SLC35E3, BRMS1L, SOAT1, RRM1, AFP, TUSC2,
AXL, PHF19, BRF1, SEPTIN9, CARD8, UBE2D2, CCDC57, UQCC6, SLC25A51, ZNF800, AFDN, RRP15, SEC31A, NRROS, RTL10, BACH1, DCTN5, ZNF177, HSPA9, CDC27, WWP2, KDM8, SLC16A1, G3BP2, ZNF202,
STX6, UBC, IFT22, SAMD10, INKA2, SRRM3, USP54, RERE, SLC7A5, MYDGF, FER, KIZ, SWSAP1, GDI1, GTF2E2, UBE2S, CLASP1, MRPL38, NDUFB9, FDFT1, UBXN11, CCDC24, FAM117B, TENT5A, AP2A2,
DUSP1, EPRS1, RAB27A, TBL1X, VPS26C, VRK2, TAP1, TTC4, CEP83, MASP2, ANKMY2, AAAS, ZFAND2B, KRCC1, PREPL, ZKSCAN2, MEX3B, MRPS10, TMEM179B, C8orf88, LSM1, SMAD5, CAPG, RRP12, RAVER1,
SLC27A5, TMEM131L, AGER, CETN2, PLS1, DNAI4, ATP11A, FAM222A, ANO10, GBA1, GMNN, KDM4B, ZFHX3, PELI1, SHARPIN, SIRT5, COG7, SOCS7, PON2, RABGEF1, ARMCX5, CAMTA1, RPL18, CD2AP, PLXDC2,
AKAP7, SCAI, TP53, ENO3, TMEM138, ZNF391, BCL3, FN1, ZSWIM9, CDC45, HSP90AA1, GAL3ST1, ACACA, GPAA1, SNRPB, GDF15, ZER1, TNFRSF4, SUGP1, EXOSC4, ZNF35, WDR75, TGOLN2, HSPA1A, UBN1,
ZC3H15, LMBRD1, ULK4, SLC2A3, CARS1, GMEB2, IFT81, CTBP1, DPH7, KBTBD2, BCL9L, DCP1B, GZMM, EAPP, GPT2, RPS23, KRT8, TMEM231, DLAT, MOK, YWHAQ, METTL25, MRNIP, DUSP12, CSTPP1,
EXOC7, ABCC2, PRKCG, JAM3, SIRAL1, VPS13D, IFT88, PPP2R3B, RGS12, MAFK, SFPQ, H2AC21, ADGRL1, GNB1L, CHIC2, USP34, AP4M1, GPCPD1, CAMK2G, MRPL16, TRIP4, E2F3, MRPL58, RPS4X, NCAPG,
DPY19L4, SART3, MANBAL, CUX1, VPS37D, BORCS8, HS3ST5, DDX3Y, PFKP, TDRD7, VPS53, ZBTB45, RPUSD1, CLINT1, NAA20, ABHD15, RABL2B, TIA1, BTBD3, RNF225, TLE3, H2BC17, KIAA0232, PTEN, TTF1,
POLDIP2, CHCHD7, LCA5L, KLHL23, OGFOD2, TRNAU1AP, MARCHF7, UBP1, BOLA1, TCTN1, CDC14A, MRPS22, GTF2A2, NSD1, POLL, BBS12, ATL2, PPFIA1, ATF3, DGAT1, MSH4, TSLIG3B, JADE1, SACK1D, EDEM1,
RPGRIP1L, UNK, NSD2, SYPL1, UBE2D4, DECR1, AMH, TMCO1, RAP1GAP, POLR2I, ECE2, WDFY1, CLK1, ACTG1, GGPS1, TPM4, MORF4L2, ZMYM2, MTX2, FOSL1, NIBAN2, MCEE, KIF9, TUBE1, DGUOK,
VPS33A, MTO1, CFAP43, PACRG, HNRNPK, FASTKD3, H2BC11, ARHGEF28, NANP, SLF2, ADAMTS3, PIK3R2, MUS81, TAF1B, HOOK2, MRPL30, GTF2B, TPI1, ATP2A1, EXOSC7, CDK6, CLN5, GFI1B, CCDC92, ZBED5,
PPP1R8, DNAJB9, PDCL2, CNIH2, PRP4K, CCDC106, NDUFAF5, NUDCD3, SYT7, CDC73, ZWILCH, CCDC146, ZSCAN31, ATXN10, AS3MT, HMBS, C19orf44, MTHFD1, SON, TMEM101, IGFLR1, NANS, TNRC6C, CUL4B, ZNF709,
LSS, TSC1, RNF138, RLF, KIAA1191, NAT10, PHGDH, PPP1R12A, WDR76, ZDHHC18, POP5, NOP16, CCDC6, DNM1, ACTR3, PAQR6, VPS39, FYRD1, CD320, REXO4, CCNB1, PLA2G12A, KIF15, RPS2, SUGP2,
ATN1, ASPSCR1, SEC24D, TYW5, BZW2, SPPL2B, SLC25A33, KPNA2, PAM16, PPME1, FADS2, MASTL, LONP1, RGL2, XRCC3, OSTM1, ACAT2, H2BC12, ZNF322, PABPC4, RPL6, POLR3F, WDR13, SACK1E, PRDX2,
FAM229B, SAP25, ZNF33B, TNPO2, RBPMS, TRPC4AP, ITGB1BP1, PNMA1, MFSD11, BARHL1, KRTCAP3, RAD9B, TLK1, PRKAR2B, DHRS13, ZCCHC4, FSD1L, NDUFS3, TSC22D4, HNRNPM, LRRC56, CDK10, GTPBP4, STEAP1B, GSK3B,
CCDC97, FOXJ3, AJM1, ZMIZ1, MCM7, SPTBN1, MBTPS1, HMGN2, RGL1, ZCWPW1, ZFAT, PEX11A, ATP1A1, CMIP, TNFRSF10D, GTPBP2, NDRG4, ALKBH3, CERS6, RPAP1, YIPF3, TADA3, POLDIP3, UGDH, STXBP4,
TEKT1, CMBL, TFIP11, DVL2, BCR, PBX4, FAM161A, GPR75, PLK1, NIPA1, DNAJC6, HECTD1, ADAM17, WAC, CCDC121, NFKBID, ZNF410, SLC35B2, LRP2BP, SUPT4H1, SNX1, SNRPF, INSIG2, BKGD, INTS7,
NUP62, FBXO31, SLC60A2, GET4, ARRDC3, EPS8L1, LMO4, TUBB2A, FXN, IARS1, TRA2B, FAM221B, NRSN2, RNF19A, USP44, ZNF367, ODR4, CCND1, MCM3AP, ACYP2, MROH8, PDGFRB, KMT2A, PSMA5, GZF1,
CFAP96, IGF2BP1, PPP1R14C, PPP1R12C, DZANK1, KIF23, FAM120A, GUCD1, IQCH, ZC4H2, RPP38, CFAP54, PIGBOS1, CRAMP1, ALG10B, SEC63, SLC29A2, RPL15, PYM1, THBS3, FGL1, HNRNPC, RPL36, SDHAF3, FHIP2B,
MIS18BP1, NUBP1, EPOR, PIEZO1, DBR1, NUP54, PTPN13, POLR1A, ARMC10, LRGUK, POLM, IGF2BP2, CPSF3, UNC5B, AXDND1, MED13L, ALG3, ELP6, GPX3, MTRFR, TJP3, HSD17B8, ATP2A3, TLCD3B, SMKR1,
PDZD2, TESC, COMMD10, RALGAPA1, EIF2B3, BCORL1, NHP2, ITGA5, OAZ2, IFI27L1, ZNF710, NDFIP2, H2AC12, SLC38A2, YIPF2, ECI1, TNS2, TOMM6, MICOS13, PRDX5, SHLD2, MTG2, OPA1, LNPEP, MRPL20,
LIG1, NSUN6, DUSP18, SLC33A1, DYNLT2, PAFAH1B3, NPM3, THUMPD1, HECTD2, TMEM35B, HSD17B11, ODAD3, HSPA4, SLC6A8, ERICH6, ZBTB11, DNAAF3, ANGEL1, NKIRAS1, ACVR1, CKS1B, LRRC41, AP1S1, RPL11, ZDHHC1,
PRRC2A, VARS2, MORC2, TMEM126A, SCAND3, JADE2, SLC39A7, PCNA, ATG16L1, DUS3L, ZNF219, ATP5MC2, GPX1, ABHD8, HSPBP1, SCUBE2, CCNB2, ZNF692, SETD4, IGSF9, MRPL47, PPIL2, TJP1, CLPB, TP53BP1,
CCDC40, PLCD1, ZNF397, RPL23, BRMS1, MARCHF8, VPS28, CDC42, STK16, ZNF778, CENPU, D2HGDH, CATSPERG, RPL35, MRPL53, SLC35E2B, ACSL3, SMG5, ZNF19, LNPK, POC1B-GALNT4, SDHAF1, FSCN1, TSLIG1, SMARCD3,
NME1, SRSF1, KBTBD4, MPC2, INTS12, APRT, NOP56, CHMP7, GAPDH, MAPK14, TBPL1, RHOB, PPM1F, PNPLA6, ZNF75A, MAP3K12, NEMP1, TMED3, WDR70, GTF2H2C, SLC12A4, THEM4, SESN2, C19orf38, HDGF,
EPAS1, PSMA6, RAI1, SCAF4, YIPF6, RPLP2, CCT6B, EI24, TTF2, PRKN, ZNF217, MCFD2, VMA12, NUP98, H2AC6, RPS10-NUDT3, SRPK3, MYO19, TRAF7, ARID3A, TXNDC17, ATAD2, PIK3R3, DROSHA, RIPK1,
ZNF616, SNAI1, KSR1, EIF4G1, SAP30, SETD5, UBE2N, FBXO6, NDUFB1, ARPC3, NIPA2, NTAQ1, CRYBG2, DEPDC1B, NUCB2, KLF11, C1orf122, POLE4, PRPSAP1, BCL2L11, ZDHHC4, CTNNB1, TIMM21, PHC1, BAD,
ARPC1B, ZNF775, POLB, PKD1, INAFM1, CRY2, AIF1L, SLC25A13, AGAP3, YLPM1, ID3, HSPA8, PMPCB, FIGN, SGF29, IDH3B, IFT140, FAM78A, PIERCE1, NDUFV2, IKBKG, DLST, FLYWCH1, SRP68, ADARB1,
PMF1, MTA2, ILF3, MAEA, TRIM8, DERL3, COPS5, CARS2, STK17B, GPSM3, STK11IP, PELP1, CREB3, NONO, AASDH, IGF2BP3, DCAF6, VPS37A, UFD1, TOB1, ATAT1, TOPBP1, STK36, ITGAV, SMG6,
NDUFAF4, TTLL1, RC3H1, SSBP3, DDX5, PPP6R3, ANLN, RAB9A, LTBP4, PXN, LPCAT3, NADK, ACSL4, CDADC1, LDLR, MAML1, C6orf47, TPR, TSPAN10, RNF213, MSH6, EIF5, FUS, TBCB, FZD9,
ZNF24, KLHDC9, SHOC2, FAM86C1P, EIF3D, FARP2, FOXO3, TONSL, VPS13C, MRPS2, FAM227A, MKLN1, PRPF8, KLF16, HMBOX1, MPHOSPH10, PIGG, RREB1, TRIM11, KANSL1, C11orf96, MICU2, CDC37, GNB2, USP49,
EP400P1, KMT5B, MED22, TAF1D, MATCAP2, PIGU, ELL3, DDIT3, CD151, ERV3-1, ITFG2, MRM2, SPATA24, TMEM167B, MLIP, TMEM95, ERG28, METTL26, CETN3, ARID1A, NEK10, NEMP2, P3H3, RAB36, PNPLA4,
GRAMD2A, ANKRD12, COA6, HGFAC, MRS2, SREK1, FARS2, AAGAB, MCMBP, NFIC, YARS1, CALM3, LARP1B, CHLSN, ELAC1, CLTC, SPHK1, PDLIM1, CEP57L1, TTI2, ERO1A, TSC22D2, RNF149, KIAA0753, PRKCSH,
TCF7L2, SEC61A1, INTS1, UBE2K, GORASP2, PHC3, RPN2, CFAP97, UBXN10, H6PD, SRCAP, LRRC74B, CTSB, ZNF276, PUM1, CASZ1, TIMM44, ETV3, SEC61G, CLPX, FNIP2, MADD, PRR29, CUL7, CYP26C1,
SERBP1, LASP1, BBOF1, SLC22A4, MTDH, DUT, METTL22, ZNF565, RSRC2, NOM1, ERO1B, FBXO5, CIAPIN1, BCAR3, THAP5, PTPN2, MCAT, ENOSF1, C2orf42, BCAT1, FGFR3, CIMIP6, ZNF41, CAMTA2, TMEM242,
CDC42BPA, UCHL5, ZBTB34, ZNF619, TNFSF14, EFEMP2, CZIB, H2BC4, SRSF7, PLPBP, MYO9B, LSM2, COQ8A, DCAKD, AHI1, CALM1, PSMG4, RANBP10, CHAF1A, MYL6, UBE3C, SUMF2, TP53RK, GOLGA2, SAYSD1,
INTS11, RAB10, ZDHHC3, DNAJB14, ZDHHC8, KLHL21, CAPN15, DNTTIP1, MRPL24, MSI1, KLF6, SMG7, HBP1, MSMO1, FAM107B, KDM7A, OAZ3, CELF6, HYLS1, MAD2L1BP, TOP2A, MIOS, KLF13, ATP5PF, FPGS,
IWS1
